Gene-disease associations from all sources, text mining included, DisGeNET
Organism: Homo sapiens

Familial acute necrotizing encephalopathy: RANBP2
Familial amyloid polyneuropathy, type VI: TTR
Familial antiphospholipid syndrome: F5
Familial apoceruloplasmin deficiency: CP, SLC40A1
Familial apolipoprotein C-II deficiency: APOC2, FGF3, INTS2
Familial bicuspid aortic valve: GATA6, TGFBR1, TGFBR2
Familial central diabetes insipidus: AVP
Familial cerebral cavernous malformation: PDCD10, CCM2, KRIT1, FLCN
Familial chondrocalcinosis: ANKH
Familial dermographism: ADGRE2
Familial ectopia lentis: FBN1, ADAMTSL4
Familial expansile osteolysis: TNFRSF11A, TNFRSF11B, PDB1, TNFSF11, SQSTM1
Familial hemolytic uremic syndrome: CD46, CAPG, CFH
Familial hemorrhagic diathesis: SERPINF1, SERPINF2
Familial hyperaldosteronism type 3: CYP11B2, KCNJ5
Familial hyperalphalipoproteinemia: APOA1, CETP, LPA, HDL3, JPH3
Familial hypercholesterolemia due to genetic defect of apolipoprotein B: LDLR
Familial hyperchylomicronemia syndrome: LPL, GPIHBP1, APOC2, LMF1, APOA5
Familial hyperprolactinemia: PRLR
Familial hyperthyroidism: TSHR
Familial hypertryptophanemia: TDO2
Familial hypoaldosteronism: CYP11B2
Familial hypodontia: MSX1, MSX2
Familial hypophosphatemia: FGF23, IGK, FAM20C
Familial idiopathic hypercalciuria: ADCY10, CASR
Familial infantile myasthenia: CHAT, SLC5A7
Familial intrahepatic cholestasis of pregnancy: ATP8B1, ABCB4, TNF, VCAM1
Familial isolated trichomegaly: FGF5
Familial juvenile gout: SLC22A6, SLC2A9
Familial lambdoid synostosis: ERF
Familial lipoprotein deficiency: APOB, LPL
Familial malignant neoplasm of pancreas: CDKN2A, H3P10, BRCA2, SMAD4, STK11
Familial mastocytosis: KIT
Familial mesangial sclerosis: LAMB2
Familial migraine: KCNK18, ATP1A2, CSNK1D, HTR1B, SCN1A
Familial multiple factor deficiency syndrome, type I: LMAN1, COX8A, F3, MCFD2
Familial multiple factor deficiency syndrome, type II: F8
Familial multiple trichodiscomas: FLCN
Familial myelofibrosis: VPS45
Familial non-neuropathic amyloidosis: TNFRSF1A, NLRP3
